Increased female libido
Homo sapiens, Human Phenotype Ontology gene annotations

Elevated sexual desire in female

Identifier: HP:0030019
Synonyms: Increased female sex drive
Parent terms: is a Female sexual dysfunction; is a Increased libido

Genes with this phenotype in their diseases (19):
- CHD7 (chromodomain helicase DNA binding protein 7): Normosmic congenital hypogonadotropic hypogonadism (ORPHA:432, very frequent)
- DUSP6 (dual specificity phosphatase 6): Normosmic congenital hypogonadotropic hypogonadism (ORPHA:432, very frequent)
- EMX2 (empty spiracles homeobox 2): Normosmic congenital hypogonadotropic hypogonadism (ORPHA:432, very frequent)
- FGF17 (fibroblast growth factor 17): Normosmic congenital hypogonadotropic hypogonadism (ORPHA:432, very frequent)
- FGF8 (fibroblast growth factor 8): Normosmic congenital hypogonadotropic hypogonadism (ORPHA:432, very frequent)
- FGFR1 (fibroblast growth factor receptor 1): Normosmic congenital hypogonadotropic hypogonadism (ORPHA:432, very frequent)
- GNRH1 (gonadotropin releasing hormone 1): Normosmic congenital hypogonadotropic hypogonadism (ORPHA:432, very frequent)
- GNRHR (gonadotropin releasing hormone receptor): Normosmic congenital hypogonadotropic hypogonadism (ORPHA:432, very frequent)
- HS6ST1 (heparan sulfate 6-O-sulfotransferase 1): Normosmic congenital hypogonadotropic hypogonadism (ORPHA:432, very frequent)
- KISS1 (KiSS-1 metastasis suppressor): Normosmic congenital hypogonadotropic hypogonadism (ORPHA:432, very frequent)
- KISS1R (KISS1 receptor): Normosmic congenital hypogonadotropic hypogonadism (ORPHA:432, very frequent)
- NHLH2 (nescient helix-loop-helix 2): Normosmic congenital hypogonadotropic hypogonadism (ORPHA:432, very frequent)
- NSMF (NMDA receptor synaptonuclear signaling and neuronal migration factor): Normosmic congenital hypogonadotropic hypogonadism (ORPHA:432, very frequent)
- PROK2 (prokineticin 2): Normosmic congenital hypogonadotropic hypogonadism (ORPHA:432, very frequent)
- PROKR2 (prokineticin receptor 2): Normosmic congenital hypogonadotropic hypogonadism (ORPHA:432, very frequent)
- SPRY4 (sprouty RTK signaling antagonist 4): Normosmic congenital hypogonadotropic hypogonadism (ORPHA:432, very frequent)
- TAC3 (tachykinin precursor 3): Normosmic congenital hypogonadotropic hypogonadism (ORPHA:432, very frequent)
- TACR3 (tachykinin receptor 3): Normosmic congenital hypogonadotropic hypogonadism (ORPHA:432, very frequent)
- WDR11 (WD repeat domain 11): Normosmic congenital hypogonadotropic hypogonadism (ORPHA:432, very frequent)
